Gene set: PMC7577179-NIHMS1624874-supplement-1624874 SuppTable1.xls-Down GOs-Genes
Species: Homo sapiens
Database: Enrichr library Rummagene signatures
Study: PMC7577179
Set type: gene sets mined from supplementary tables of open-access papers
Resource: https://rummagene.com/

Labelled down (21):
- SETMAR (SET and mariner transposase domain methyltransferase)
- PECR (peroxisomal trans-2-enoyl-CoA reductase)
- FASTKD3 (FASTK mitochondrial RNA regulator 3)
- THBD (thrombomodulin)
- JUP (junction plakoglobin)
- TAP1 (transporter 1, ATP binding cassette subfamily B member)
- PAOX (polyamine oxidase)
- FZD7 (frizzled class receptor 7)
- CD9 (CD9 molecule)
- ABL2 (ABL proto-oncogene 2, non-receptor tyrosine kinase)
- BAHCC1 (BAH domain and coiled-coil containing 1)
- XYLB (xylulokinase)
- BMI1 (BMI1 proto-oncogene, polycomb ring finger)
- UCKL1 (uridine-cytidine kinase 1 like 1)
- CCDC40 (coiled-coil domain 40 molecular ruler complex subunit)
- KCNJ5 (potassium inwardly rectifying channel subfamily J member 5)
- UBIAD1 (UbiA prenyltransferase domain containing 1)
- UTP20 (UTP20 small subunit processome component)
- COMMD3-BMI1 (COMMD3-BMI1 readthrough)
- SPPL3 (signal peptide peptidase like 3)
- PASK (PAS domain containing serine/threonine kinase)
